Organism: Mus musculus
Source: Alliance of Genome Resources disease annotations
Evidence codes: IEA electronic annotation

Associated genes (1):
- Cstb (cystatin B): implicated via orthology, IEA based on CSTB (Hsa)

Disease: progressive myoclonus epilepsy 1A
An Unverricht-Lundborg syndrome that has material basis in homozygous or compound heterozygous in the CSTB gene on chromosome 21q22.3.
Identifier: DOID:0111452
Synonyms: EPM1A
Parent terms: is a autosomal recessive disease; is a Unverricht-Lundborg syndrome
